Organism: Gallus gallus
Source: Gene Ontology annotations
Aspect: biological process
Evidence codes: IBA biological aspect of ancestor; IEA electronic annotation; ISS sequence or structural similarity

Genes annotated directly (3):
- PI4KB (phosphatidylinositol 4-kinase beta): involved in, IEA; IBA
- PI4K2B (phosphatidylinositol 4-kinase type 2 beta): involved in, IBA; IEA; ISS
- FAM126A (family with sequence similarity 126 member A): involved in, ISS; IBA

Genes annotated directly: involved in, IEA (13):
SMG1, EFR3B, PI4KA, PIK3CA, PIK3C2A, PIK3C2B, PIK3C2G, IMPA2, PIK3CB, PIK3C3, IMPA1, PIK3CD, PIK3CG

Genes annotated directly: involved in, IBA (5):
- PIP4K2A (phosphatidylinositol-5-phosphate 4-kinase type 2 alpha)
- PIP4K2C (phosphatidylinositol-5-phosphate 4-kinase type 2 gamma)
- PIP5K1B (phosphatidylinositol-4-phosphate 5-kinase type 1 beta)
- IP6K3 (inositol hexakisphosphate kinase 3)
- TTC7A (tetratricopeptide repeat domain 7A)

Genes annotated directly: involved in, IBA; IEA (6):
PI4K2A, ITPKC, IP6K1, IP6K2, PIP5K1A, ITPKA

Further genes annotated to more specific terms (9):
PITPNM2, FIG4, ATM, BECN1, ATG14, INPP4B, PIK3R4, INPP4A, UVRAG

GO term: phosphatidylinositol phosphate biosynthetic process
The chemical reactions and pathways resulting in the formation of phosphatidylinositol phosphate.
Identifier: GO:0046854
Synonyms: phosphatidylinositol phosphate biosynthesis; PIP biosynthesis; PtdInsP biosynthesis
Parent terms: is a glycerophospholipid biosynthetic process
Child terms with annotated genes: phosphatidylinositol-3-phosphate biosynthetic process (16); 1-phosphatidyl-1D-myo-inositol 4,5-bisphosphate biosynthetic process (3)
